Organism: Candida albicans SC5314
Source: Gene Ontology annotations
Aspect: biological process
Evidence codes: IEA electronic annotation

Genes annotated directly (1):
- CAALFM_C102290CA: acts upstream of or within, IEA

Further genes annotated to more specific terms (4):
- CAALFM_C109620CA (uncharacterized protein)
- CAALFM_C206950CA (putative metalloprotease)
- CAALFM_C701350CA (uncharacterized protein)
- CAALFM_CR08130WA (uncharacterized protein)

GO term: proton-transporting ATP synthase complex assembly
The aggregation, arrangement and bonding together of a proton-transporting ATP synthase (also known as F-type ATPase), a two-sector ATPase found in the inner membrane of mitochondria and chloroplasts, and in bacterial plasma membranes.
Identifier: GO:0043461
Synonyms: F-type ATPase complex assembly
Parent terms: is a proton-transporting two-sector ATPase complex assembly
Child terms with annotated genes: mitochondrial proton-transporting ATP synthase complex assembly (5)
